Heart-L1-NK/T
Homo sapiens, Enrichr library Azimuth 2023

Set type: marker genes of a cell type
Resource: https://azimuth.hubmapconsortium.org/

Genes (9):
AOAH, CAMK4, CD247, GNLY, IL7R, ITK, PTPRC, SKAP1, THEMIS
